# prothoracic leg taste bristle

Organism: Drosophila melanogaster
Source: Alliance of Genome Resources curated wild-type expression

Spine shaped gustatory bristle, between 12-45 micrometers long, found on the prothoracic (1st) leg of the adult. There are approximately 37 of these bristles per female prothoracic leg, and 50 per male prothoracic leg (Stocker, 1994).

Genes expressed here (11):
- ppk13 (pickpocket 13): (adult stage, in situ reporter) PMID:12848938
- ppk11 (pickpocket 11): (adult stage, in situ reporter) PMID:12848938
- Obp19d (Odorant-binding protein 19d): (adult stage, in situ reporter) PMID:16753571
- lncRNA:sphinx (long non-coding RNA:sphinx): (adult stage, in situ reporter) PMID:21541324
- Gr64f (Gustatory receptor 64f): (adult stage, in situ reporter) PMID:23178127
- CheB42a (Chemosensory protein B 42a): (adult stage, RNA in situ) PMID:18952610; (adult stage, in situ reporter) PMID:16753571; 2 more
- Gr43a (Gustatory receptor 43a): (adult stage, in situ reporter) PMID:23178127
- ppk19 (pickpocket 19): (adult stage, in situ reporter) PMID:12848938
- CheB93a (Chemosensory protein B 93a): (adult stage, RNA in situ) PMID:18952610
- CheB38c (Chemosensory protein B 38c): (adult stage, in situ reporter) PMID:18952610
- Gr68a (Gustatory receptor 68a): (adult stage, in situ reporter) PMID:12971900

Further genes annotated to more specific terms (5):
- Desi (Desiccate)
- dsx (doublesex)
- Obp57d (Odorant-binding protein 57d)
- Obp57e (Odorant-binding protein 57e)
- Poxn (Pox neuro)

Identifier: FBbt:00004253
Synonyms: 1st leg gustatory bristle; 1st leg taste bristle; prothoracic leg gustatory bristle
Parent terms: is a prothoracic leg sensillum; is a leg taste bristle; is a prothoracic bristle
Child terms with annotated genes: prothoracic leg tarsal taste bristle (5)
